Disease: neurofibromatosis
Species: Saccharomyces cerevisiae S288C
Database: Alliance of Genome Resources disease annotations
Description: A group of disorders characterized by an autosomal dominant pattern of inheritance with high rates of spontaneous mutation and multiple neurofibromas or neurilemmomas. NEUROFIBROMATOSIS 1 (generalized neurofibromatosis) accounts for approximately 95% of cases, although multiple additional subtypes (e.g., NEUROFIBROMATOSIS 2, neurofibromatosis 3, etc.) have been described. (From Neurochirurgie 1998 Nov;44(4):267-72)
Identifier: DOID:8712
Synonyms: Multiple Neurofibroma; multiple neurofibromas; neurofibromatoses; neurofibromatosis syndrome; neurofibromatosis syndromes
Parent terms: is a autosomal dominant disease; is a RASopathy; is a Nervous System Heredodegenerative Disorders; is a Neurocutaneous Syndromes; is a Hereditary Neoplastic Syndromes; is a neurofibroma
Child terms with annotated genes: neurofibromatosis 1 (2); neurofibromatosis-Noonan syndrome (2); schwannomatosis (3)
Evidence codes: IEA electronic annotation; ISS sequence or structural similarity

Associated genes (4):
- IRA1 (GTPase-activating protein IRA1): implicated via orthology, IEA based on Nf1 (Dme) | implicated, ISS based on BANF1 (Hsa) PMID:8264648; ISS based on NF1 (Hsa) PMID:2121369; ISS based on NF1 (Hsa) PMID:2121371
- IRA2 (Ras GTPase activating protein IRA2): implicated, ISS based on NF1 (Hsa) PMID:2121369; ISS based on NF1 (Hsa) PMID:2121371 | implicated via orthology, IEA based on Nf1 (Dme)
- PPX1 (exopolyphosphatase): implicated via orthology, IEA based on pn (Dme)
- YNK1 (nucleoside diphosphate kinase): implicated via orthology, IEA based on awd (Dme)

Further genes annotated to more specific terms (3):
- COQ6 (putative N,N-dimethylaniline monooxygenase COQ6)
- SFH1 (Sfh1p)
- SNF5 (Snf5p)
